Organism: Danio rerio
Source: Gene Ontology annotations
Aspect: molecular function
Evidence codes: IBA biological aspect of ancestor; ISS sequence or structural similarity

Genes annotated directly (2):
- cert1a: enables, ISS
- plekhj1 (pleckstrin homology domain containing J1): enables, IBA

Further genes annotated to more specific terms (5):
- cptp
- gltpa
- gltpd2a
- gltpd2b
- plekha8 (pleckstrin homology domain containing A8)

GO term: ceramide transfer activity
Removes a ceramide from a membrane or a monolayer lipid particle, transports it through the aqueous phase while protected in a hydrophobic pocket, and brings it to an acceptor membrane or lipid particle.
Identifier: GO:0120017
Synonyms: ceramide carrier activity
Parent terms: is a sphingolipid transfer activity
Child terms with annotated genes: ceramide 1-phosphate transfer activity (6)
